# negative regulation of chemokine (C-C motif) ligand 4 production

Organism: Homo sapiens
Source: Gene Ontology annotations
Aspect: biological process
Evidence codes: IDA direct assay; IEA electronic annotation

Any process that stops, prevents, or reduces the frequency, rate, or extent of production of chemokine (C-C motif) ligand 4.

Genes annotated directly (1):
- ARG2 (arginase 2): involved in, IEA

Complexes and other annotated entities (1):
- hsa-miR-155-5p: involved in, IDA (occurs in dendritic cell; part of response to lipopolysaccharide) PMID:19193853

Identifier: GO:0071644
Synonyms: negative regulation of CCL4 production; negative regulation of MIP-1b production
Parent terms: is a negative regulation of chemokine production; is a regulation of chemokine (C-C motif) ligand 4 production
Regulates: negatively regulates chemokine (C-C motif) ligand 4 production
